Organism: Homo sapiens
Source: ChEA3 tissue library, pancreas
Content: genes co-expressed with the factor in samples of this tissue

Co-expressed genes (300):
SARS1, RAB39B, USP38, HSPA13, ZNF24, NR1D2, CLGN, RRAGD, TMED7, ARPP19, PPP1R15B, ZNF639, ZRANB1, BAG5, SLC71A1, SLC25A46, FYTTD1, UFM1, CAPN7, FEM1B, ZNF263, TMEM167B, SERINC1, ASNSD1, AFTPH,
EIF4B, TMEM38B, ARL8B, SRXN1, TBK1, ECPAS, SEC22C, THAP5, PLEKHF2, DNAJC3, CSDE1, RFK, THUMPD3, TMED2, MAP3K2, HAPSTR1, PITHD1, RSL24D1, RNF6, ZBTB6, DNAJB9, PPP4R2, EPC2, FBXL5, MACO1,
SMAD4, CYLD, BLTP3B, GZF1, ALKBH5, CHUK, ATAD1, COQ10B, MSANTD4, WTAP, PDZD8, GCC1, RAB3GAP1, DNAJB14, AP1AR, MAPK6, ARMCX5, COPB1, COG3, ZNF304, SAMD8, C2orf69, SOCS5, SPIRE1, SUCO,
GFPT1, C9orf72, MTMR6, YRDC, CPEB4, IBTK, TNPO1, EAF1, TCEA1, CRY1, GPRASP2, SMU1, PPP1CB, ENPP4, PRDM4, TVP23B, FBXO33, FAM169A, GOLGA5, MATR3, FBXW11, RANBP6, PEX5, TWF1, MID2,
NAA30, RETREG1, UBL3, IMPA1, STX3, FHIP2A, RRAGC, BTBD1, RAB33B, ZC3H12C, TNKS2, RAB2A, HIPK3, RBM27, MIS12, FAM199X, SLC25A32, LTAP1, ATMIN, ANKRD13C, UBE3A, HSPA9, ARFGAP3, CEBPZ, CEP120,
SDE2, E2F6, BPNT2, ABHD5, GPRASP1, POLR2B, GNA13, TMEM170B, NUS1, CDKN2AIP, MOAP1, PRELID3B, PIGA, KCTD18, AAGAB, APPL1, RAB21, GHITM, TAF7, NUP58, SLC2A13, PJA2, SEL1L, KLHDC10, IPPK,
ABHD13, ANXA7, KLF11, ATF4, NAP1L2, LHFPL4, ZZZ3, UBQLN1, HSF2, NECAP1, PPP2CB, PAM, VPS54, SARAF, FAM168B, HNRNPH2, PELO, DYNLT3, LIN7C, SLC3A2, SLC30A9, DENND6A, LEMD3, FAM171B, TBC1D15,
TOMM70, SBDS, FBXO30, ABHD10, PDK4, TSNAX, ASNS, TEF, TRIM23, GEM, GABARAPL1, CLDN12, NCKAP1, TUNAR, ARCN1, GNPDA2, CANX, IPMK, LZTFL1, IFNGR1, TYW2, RAD23B, BMI1, SPOPL, ZFP91,
SH3GLB1, KLHL15, CIPC, RNF13, CNOT7, PPP1R8, POLR2M, ATP6V1A, USP12, LMAN1, TMEM132D, ATP6V1B2, ZNF510, SLC9D1, UBE2D3, CCDC47, ENSA, ZFP28, CLVS2, ZNF25, RAB5A, ZFAND5, UBR3, ATG4A, SYT4,
TXNRD1, SGPP1, EXOC8, RMND5A, MARCHF7, CDV3, PPM1A, CHMP1B, DDX24, HNRNPC, RAB18, CFAP97, IL6ST, EML5, EFL1, ZFYVE9, RAB22A, VAPA, TMEM106B, SOCS4, FNIP2, SOCS7, NUDT12, HLF, SELENOI,
AFG3L2, COPS2, ZHX1, NEBL, GPRIN1, SNX9, ZNF697, GOLM2, VPS26C, FAM47E-STBD1, NANP, KCMF1, ACBD3, UHMK1, CTSL, SPART, CPE, ERLEC1, SAMTOR, CHMP2B, BCL2L13, WDR37, LARP1B, CUL3, EGLN1,
NR3C1, FBXO21, SLC1A4, DYRK1A, OLFM1, TBC1D12, HNRNPDL, SEC24D, RP11-545A16.3, ZNF658B, GDAP1, MBP, SMIM13, GCLC, UBE2J1, RTCB, MTMR3, PPP1R2, RPRD1A, HABP4, FOXJ3, CMTR2, ATP6V1E1, AMFR, TMX4

Transcription factor: CEBPG (CCAAT enhancer binding protein gamma)
